Organism: Homo sapiens
Source: Probes & Drugs

Targets (4):
- CTSB (cathepsin B): biochemical pActivity 6.34
- CTSH (cathepsin H): inhibitor; biochemical pActivity 7.4
- CTSK (cathepsin K): inhibitor; biochemical pActivity 8.74
- CTSL (cathepsin L): biochemical pActivity 6.13

Compound: PMID16290936C1b
